NPY4R
Homo sapiens, miEAA, miRTarBase mature

microRNAs (58):
- hsa-miR-100-3p
- hsa-miR-103a-3p
- hsa-miR-103b
- hsa-miR-107
- hsa-miR-1184
- hsa-miR-1285-3p
- hsa-miR-148b-5p
- hsa-miR-1827
- hsa-miR-1910-3p
- hsa-miR-219b-3p
- hsa-miR-25-3p
- hsa-miR-298
- hsa-miR-302f
- hsa-miR-3122
- hsa-miR-3187-5p
- hsa-miR-32-5p
- hsa-miR-335-5p
- hsa-miR-3612
- hsa-miR-3614-3p
- hsa-miR-363-3p
- hsa-miR-367-3p
- hsa-miR-3913-5p
- hsa-miR-4325
- hsa-miR-4497
- hsa-miR-4499
- hsa-miR-450a-1-3p
- hsa-miR-4649-3p
- hsa-miR-4722-5p
- hsa-miR-4747-5p
- hsa-miR-4768-3p
- hsa-miR-508-5p
- hsa-miR-5189-5p
- hsa-miR-5196-5p
- hsa-miR-612
- hsa-miR-650
- hsa-miR-6511a-5p
- hsa-miR-6512-3p
- hsa-miR-6513-5p
- hsa-miR-661
- hsa-miR-6720-5p
- hsa-miR-6721-5p
- hsa-miR-6808-5p
- hsa-miR-6844
- hsa-miR-6849-3p
- hsa-miR-6857-3p
- hsa-miR-6860
- hsa-miR-6874-3p
- hsa-miR-6893-5p
- hsa-miR-7156-3p
- hsa-miR-766-3p
- hsa-miR-7703
- hsa-miR-873-3p
- hsa-miR-887-5p
- hsa-miR-9-5p
- hsa-miR-92a-3p
- hsa-miR-92b-3p
- hsa-miR-939-3p
- hsa-miR-940
